Term: serum
Species: Rattus norvegicus
Database: TISSUES (Jensen lab), knowledge channel; confidence from 1 to 5
Description: 1: The watery portion of an animal fluid remaining after coagulation: a (1): blood serum (2): antiserum b: whey c: a normal or pathological serous fluid (as in a blister). 2: The watery part of a plant fluid.
Identifier: BTO:0001239
Parent terms: part of hematopoietic system
Aspect: BrendaTissueOBO

Genes annotated directly: confidence 4, UniProtKB-RC (5):
Ttr, Igfbp4, Igfbp3, C5, Igfbp2
